Organism: Macaca mulatta
Source: Gene Ontology annotations
Aspect: biological process
Evidence codes: IEA electronic annotation

Genes annotated directly: involved in, IEA (10):
- EPM2A (EPM2A glucan phosphatase, laforin)
- FCSK (fucose kinase)
- FGGY
- GALK1 (galactokinase 1)
- GALK2 (galactokinase 2)
- GNPTAB (N-acetylglucosamine-1-phosphate transferase subunits alpha and beta)
- GNPTG (N-acetylglucosamine-1-phosphate transferase subunit gamma)
- HK1 (hexokinase 1)
- RBKS (ribokinase)
- TKFC (triokinase and FMN cyclase)

GO term: carbohydrate phosphorylation
The process of introducing a phosphate group into a carbohydrate, any organic compound based on the general formula Cx(H2O)y.
Identifier: GO:0046835
Parent terms: is a carbohydrate metabolic process; is a phosphorylation
